Gene set: ribosome binding (GO:0043022)
Species: Caenorhabditis elegans
Database: WormEnrichr library Coexpression Predicted GO Molecular Function 2018
Set type: genes predicted for the term from their co-expression with genes already linked to it

Genes (165):
cpar-1, glp-1, K12D12.5, cul-3, chl-1, rtel-1, rpt-6, K04C2.2, xpb-1, cye-1, ima-2, rrf-3, parp-1, uba-5, sqv-1, hsp-4, vha-7, tcc-1, prde-1, dna-2, tat-3, spe-6, pas-7, mex-5, fog-3,
pod-1, hsp-1, sep-1, eif-3.D, tsn-1, eelo-2, csr-1, obr-4, gla-3, ani-2, hpo-29, mogs-1, such-1, sec-23, rga-3, snpc-1.2, erfa-3, erfa-1, fkb-6, spe-41, rpn-2, tufm-2, imb-3, mrp-7, cogc-3,
zipt-7.1, pitr-1, prg-1, mppb-1, daz-1, nprt-1, oma-2, npl-4.2, perm-1, zyg-8, gtbp-1, sti-1, dars-1, ife-3, hmg-12, pas-4, drp-1, dro-1, haf-2, spe-44, natc-1, C30F12.2, skih-2, acl-3, gsy-1,
egl-45, uba-1, men-1, Y57A10A.31, ivd-1, cdc-48.2, nte-1, R06F6.8, ppw-1, eif-3.C, gld-1, pas-1, ufd-3, vps-35, dhhc-6, prmt-5, mrp-4, mct-5, wago-1, xpf-1, ZK973.1, puf-3, rpn-1, lin-41, pgap-1,
wee-1.3, nsun-2, qns-1, tars-1, mre-11, pbs-6, pph-5, atad-3, hmt-1, C17G10.1, him-3, abce-1, eif-2A, T04A8.7, ears-1, wrn-1, rme-2, mut-7, cars-1, ced-3, ola-1, map-2, bre-3, nuo-5, vbh-1,
hsp-6, psme-4, coq-8, fars-1, C27D9.1, C56A3.8, T05H10.1, hsp-90, gly-3, ego-1, glh-2, msh-6, gmps-1, kca-1, Y54E10A.6, T10F2.2, rnp-8, npp-14, cas-2, cdc-48.1, disl-2, fbf-2, cyld-1, sdha-2, him-6,
asb-1, cra-1, Y119D3B.14, rpt-1, puf-8, rps-3, wars-1, app-1, cpb-1, sqv-4, zyg-9, sart-3, npp-9, cgh-1, glh-1
